Organism: Homo sapiens
Source: miEAA, NPInter mature

microRNAs (48):
hsa-miR-126-3p, hsa-miR-1264, hsa-miR-128-3p, hsa-miR-132-3p, hsa-miR-150-3p, hsa-miR-154-3p, hsa-miR-16-2-3p, hsa-miR-181a-3p, hsa-miR-181b-5p, hsa-miR-181c-3p, hsa-miR-181d-5p, hsa-miR-1910-5p, hsa-miR-194-5p, hsa-miR-195-3p, hsa-miR-196a-3p, hsa-miR-196b-3p, hsa-miR-202-3p, hsa-miR-203a-3p, hsa-miR-208a-3p, hsa-miR-208b-3p, hsa-miR-2114-3p, hsa-miR-212-3p, hsa-miR-27a-3p, hsa-miR-27b-3p, hsa-miR-3132,
hsa-miR-3145-3p, hsa-miR-3163, hsa-miR-3185, hsa-miR-32-3p, hsa-miR-33a-3p, hsa-miR-378a-5p, hsa-miR-379-3p, hsa-miR-409-3p, hsa-miR-4257, hsa-miR-4294, hsa-miR-4458, hsa-miR-4500, hsa-miR-455-3p, hsa-miR-466, hsa-miR-543, hsa-miR-582-3p, hsa-miR-590-3p, hsa-miR-664a-3p, hsa-miR-877-3p, hsa-miR-935, hsa-miR-936, hsa-miR-944, hsa-miR-98-5p

microRNA set: E2F5
